Gene set: butein
Species: Homo sapiens
Database: Harmonizome dataset GeneRIF Biological Term Annotations
Description: A chalcone that is (E)-chalcone bearing four additional hydroxy substituents at positions 2', 3, 4 and 4'. (Chemical Entities of Biological Interest Ontology, CHEBI_3237)
Set type: biological term
Association: gene-biological term associations from literature-supported statements describing functions of genes
Measurement: association by literature curation

Genes (7):
AKT1, CHUK, MYC, PTGS2, RELA, STAT3, TERT
